# PD229410

Organism: Homo sapiens
Source: Probes & Drugs

Targets (4):
- CTDSP1 (CTD small phosphatase 1): biochemical pActivity 5.32
- KMT2A (lysine methyltransferase 2A): biochemical pActivity 4.85
- MEN1 (menin 1): biochemical pActivity 4.85
- POLB (DNA polymerase beta): biochemical pActivity 6.1
